positive regulation of dendritic cell dendrite assembly
Mus musculus, Gene Ontology annotations

Any process that activates or increases the frequency, rate or extent of dendritic cell dendrite assembly.

Identifier: GO:2000549
Parent terms: is a positive regulation of plasma membrane bounded cell projection assembly; is a regulation of dendritic cell dendrite assembly
Regulates: positively regulates dendritic cell dendrite assembly
Aspect: biological process
Evidence codes: IDA direct assay

Genes annotated directly (1):
- Ccl19 (C-C motif chemokine ligand 19): involved in, IDA PMID:12200351
